Organism: Canis lupus familiaris
Source: Gene Ontology annotations
Aspect: biological process
Evidence codes: IEA electronic annotation

Genes annotated directly: involved in, IEA (6):
ITGA3 JAG1 NUP107 NUP133 NUP85 SIX2

Further genes annotated to more specific terms (54):
- ACTA2 (actin alpha 2, smooth muscle)
- AQP1 (aquaporin 1)
- BASP1 (brain abundant membrane attached signal protein 1)
- BMP4 (bone morphogenetic protein 4)
- BMP7 (bone morphogenetic protein 7)
- CALB1 (calbindin 1)
- CCBE1 (collagen and calcium binding EGF domains 1)
- CD34 (CD34 molecule)
- COL4A3 (collagen type IV alpha 3 chain)
- COL4A4 (collagen type IV alpha 4 chain)
- EDN1 (endothelin 1)
- EDNRA (endothelin receptor type A)
- ENPEP (glutamyl aminopeptidase)
- FGF1 (fibroblast growth factor 1)
- FOXJ1 (forkhead box J1)
- GATA3 (GATA binding protein 3)
- GDNF (glial cell derived neurotrophic factor)
- GREM1 (gremlin 1, DAN family BMP antagonist)
- HES5 (hes family bHLH transcription factor 5)
- HEYL (hes related family bHLH transcription factor with YRPW motif like)
- HS3ST3A1 (heparan sulfate-glucosamine 3-sulfotransferase 3A1)
- IRX3 (iroquois homeobox 3)
- KIF26B (kinesin family member 26B)
- KLF15 (KLF transcription factor 15)
- LGR4 (leucine rich repeat containing G protein-coupled receptor 4)
- LHX1 (LIM homeobox 1)
- LOC489516 (heparan sulfate glucosamine 3-O-sulfotransferase 3B1)
- MYO1E (myosin IE)
- NOG (noggin)
- NOTCH1 (notch receptor 1)
- NOTCH2 (notch receptor 2)
- NPHS1 (NPHS1 adhesion molecule, nephrin)
- OSR1 (odd-skipped related transcription factor 1)
- PAX8 (paired box 8)
- PDGFB (platelet derived growth factor subunit B)
- PDGFRA (platelet derived growth factor receptor alpha)
- PDGFRB (platelet derived growth factor receptor beta)
- PECAM1 (platelet and endothelial cell adhesion molecule 1)
- PKD2 (polycystin 2, transient receptor potential cation channel)
- PODXL (podocalyxin like)
- POU3F3 (POU class 3 homeobox 3)
- PTPRO (protein tyrosine phosphatase receptor type O)
- SALL1 (spalt like transcription factor 1)
- SEC61A1 (SEC61 translocon subunit alpha 1)
- SMAD4 (SMAD family member 4)
- SMO (smoothened, frizzled class receptor)
- SOX9 (SRY-box transcription factor 9)
- SULF1 (sulfatase 1)
- SULF2 (sulfatase 2)
- TCF21 (transcription factor 21)
- TFAP2B (transcription factor AP-2 beta)
- WNK4 (WNK lysine deficient protein kinase 4)
- WNT11 (Wnt family member 11)
- WT1 (WT1 transcription factor)

GO term: nephron development
The process whose specific outcome is the progression of the nephron over time, from its formation to the mature structure. A nephron is the functional unit of the kidney.
Identifier: GO:0072006
Parent terms: is a animal gross anatomical part developmental process; part of kidney development
Child terms with annotated genes: glomerulus development (31); pronephric nephron development (1); nephron epithelium development (42); nephron morphogenesis (23); proximal/distal pattern formation involved in nephron development (3); nephrogenic mesenchyme development (2); metanephric nephron development (21)
